Disease: combined or isolated pituitary growth hormone deficiency 7
Species: Xenopus laevis
Database: Alliance of Genome Resources disease annotations
Description: A combined pituitary hormone deficiency that has material basis in compound heterozygous mutation in the RNPC3 gene on chromosome 1p21.
Identifier: DOID:0061016
Synonyms: CPHD7; IGHD5; isolated growth hormone deficiency, type 5; isolated growth hormone deficiency type V; RNPC3-related disorder
Parent terms: is a autosomal recessive disease; is a isolated growth hormone deficiency; is a combined pituitary hormone deficiency
Evidence codes: IEA electronic annotation

Associated genes (1):
- rnpc3.L (RNA binding region (RNP1, RRM) containing 3 L homeolog): implicated via orthology, IEA based on RNPC3 (Hsa)
